MP_INCREASED_PANCREATIC_BETA_CELL_APOPTOSIS
Mus musculus, MSigDB 2026.2.Mm, Mammalian Phenotype Ontology

increase in the number of pancreatic beta cells undergoing programmed cell death

Exact source: MP:0014117

Members (9):
Aldh1b1 Alx3 Bad Col5a3 Pdx1 Sec61a1 Tgfbi Uox Upk1a
